Organism: Xenopus laevis
Source: Gene Ontology annotations
Aspect: biological process
Evidence codes: IEA electronic annotation; ISS sequence or structural similarity

Genes annotated directly (6):
- dcps.L (decapping enzyme, scavenger L homeolog): acts upstream of or within, IEA
- pan3.L (poly(A) specific ribonuclease subunit PAN3 L homeolog): acts upstream of or within, IEA
- pan3.S (poly(A) specific ribonuclease subunit PAN3 S homeolog): acts upstream of or within, IEA
- rc3h1.L (ring finger and CCCH-type domains 1 L homeolog): acts upstream of or within, ISS
- zfp36l2.L (ZFP36 ring finger protein-like 2 L homeolog): acts upstream of or within, ISS
- zfp36l2.S (ZFP36 ring finger protein-like 2 S homeolog): acts upstream of or within, ISS

Further genes annotated to more specific terms (8):
- dcp1a.L (decapping mRNA 1A L homeolog)
- dcp1a.S (decapping mRNA 1A S homeolog)
- dcp1b.L (decapping mRNA 1B L homeolog)
- dcp1b.S (decapping mRNA 1B S homeolog)
- dcp2.L (decapping mRNA 2 L homeolog)
- dcp2.S (decapping mRNA 2 S homeolog)
- patl1.L (protein associated with topoisomerase II homolog 1 L homeolog)
- patl2.L (protein associated with topoisomerase II homolog 2 L homeolog)

GO term: nuclear-transcribed mRNA catabolic process, deadenylation-dependent decay
A major pathway of degradation of nuclear-transcribed mRNAs that proceeds through a series of ordered steps that includes poly(A) tail shortening and that can regulate mRNA stability.
Identifier: GO:0000288
Synonyms: deadenylation-dependent mRNA decay; mRNA breakdown, deadenylation-dependent decay; mRNA catabolic process, deadenylation-dependent; mRNA catabolic process, deadenylylation-dependent; mRNA catabolism, deadenylation-dependent; mRNA catabolism, deadenylylation-dependent
Parent terms: is a nuclear-transcribed mRNA catabolic process; is a mRNA destabilization
Child terms with annotated genes: nuclear-transcribed mRNA poly(A) tail shortening (2); deadenylation-dependent decapping of nuclear-transcribed mRNA (9)
